metal resistance: decreased (chromium trioxide)
Saccharomyces cerevisiae S288C, Saccharomyces Genome Database phenotype annotations

Parent terms: is a metal resistance: decreased

Genes whose perturbation gives this phenotype (35):
- VPS16 (tethering complex subunit VPS16): null, homozygous diploid, systematic mutation set, effective concentration (EC) 10 with growth inhibition greater than or equal to 80% PMID:18437200
- SLT2 (mitogen-activated serine/threonine-protein kinase SLT2): null, homozygous diploid, systematic mutation set, effective concentration (EC) 10 with growth inhibition greater than or equal to 80% PMID:18437200
- VMA10 (H(+)-transporting V1 sector ATPase subunit G): null, homozygous diploid, systematic mutation set, effective concentration (EC) 10 with growth inhibition greater than or equal to 80% PMID:18437200
- VPS34 (phosphatidylinositol 3-kinase VPS34): null, homozygous diploid, systematic mutation set, effective concentration (EC) 10 with growth inhibition greater than or equal to 80% PMID:18437200
- VMA6 (H(+)-transporting V0 sector ATPase subunit d): null, homozygous diploid, systematic mutation set, effective concentration (EC) 10 with growth inhibition greater than or equal to 80% PMID:18437200
- YPK1 (serine/threonine protein kinase YPK1): null, homozygous diploid, systematic mutation set, effective concentration (EC) 10 with growth inhibition greater than or equal to 80% PMID:18437200
- MDM20 (Mdm20p): null, homozygous diploid, systematic mutation set, effective concentration (EC) 10 with growth inhibition greater than or equal to 80% PMID:18437200
- VMA2 (H(+)-transporting V1 sector ATPase subunit B): null, homozygous diploid, systematic mutation set, effective concentration (EC) 10 with growth inhibition greater than or equal to 80% PMID:18437200
- VMA8 (H(+)-transporting V1 sector ATPase subunit D): null, homozygous diploid, systematic mutation set, effective concentration (EC) 10 with growth inhibition greater than or equal to 80% PMID:18437200
- VMA3 (H(+)-transporting V0 sector ATPase subunit c): null, homozygous diploid, systematic mutation set, effective concentration (EC) 10 with growth inhibition greater than or equal to 80% PMID:18437200
- VMA22 (Vma22p): null, homozygous diploid, systematic mutation set, effective concentration (EC) 10 with growth inhibition greater than or equal to 80% PMID:18437200
- VMA16 (H(+)-transporting V0 sector ATPase subunit c''): null, homozygous diploid, systematic mutation set, effective concentration (EC) 10 with growth inhibition greater than or equal to 80% PMID:18437200
- TPD3 (protein phosphatase 2A structural subunit TPD3): null, homozygous diploid, systematic mutation set, effective concentration (EC) 10 with growth inhibition greater than or equal to 80% PMID:18437200
- YNL140C (uncharacterized protein): null, homozygous diploid, systematic mutation set, effective concentration (EC) 10 with growth inhibition greater than or equal to 80% PMID:18437200
- SAM1 (methionine adenosyltransferase SAM1): null, homozygous diploid, systematic mutation set, effective concentration (EC) 10 with growth inhibition greater than or equal to 80% PMID:18437200
- VRP1 (Vrp1p): null, homozygous diploid, systematic mutation set, effective concentration (EC) 10 with growth inhibition greater than or equal to 80% PMID:18437200
- BUD16 (putative pyridoxal kinase BUD16): null, homozygous diploid, systematic mutation set, effective concentration (EC) 10 with growth inhibition greater than or equal to 80% PMID:18437200
- ARP3 (actin-related protein 3): reduction of function, classical genetics PMID:19628586
- VMA13 (H(+)-transporting V1 sector ATPase subunit H): null, homozygous diploid, systematic mutation set, effective concentration (EC) 10 with growth inhibition greater than or equal to 80% PMID:18437200
- VMA21 (Vma21p): null, homozygous diploid, systematic mutation set, effective concentration (EC) 10 with growth inhibition greater than or equal to 80% PMID:18437200
- YOR331C: null, homozygous diploid, systematic mutation set, effective concentration (EC) 10 with growth inhibition greater than or equal to 80% PMID:18437200
- SOD1 (superoxide dismutase SOD1): null, homozygous diploid, systematic mutation set, effective concentration (EC) 10 with growth inhibition greater than or equal to 80% PMID:18437200
- VPH2 (Vph2p): null, homozygous diploid, systematic mutation set, effective concentration (EC) 10 with growth inhibition greater than or equal to 80% PMID:18437200
- CHC1 (clathrin heavy chain): null, classical genetics PMID:19628586
- PEP3 (tethering complex subunit PEP3): null, homozygous diploid, systematic mutation set, effective concentration (EC) 10 with growth inhibition greater than or equal to 80% PMID:18437200
- SAC6 (fimbrin): null, classical genetics PMID:19628586
- CYS3 (cystathionine gamma-lyase CYS3): null, homozygous diploid, systematic mutation set, effective concentration (EC) 10 with growth inhibition greater than or equal to 80% PMID:18437200
- NPR2 (nitrogen permease regulating protein NPR2): null, homozygous diploid, systematic mutation set, effective concentration (EC) 10 with growth inhibition greater than or equal to 80% PMID:18437200
- VMA7 (H(+)-transporting V1 sector ATPase subunit F): null, homozygous diploid, systematic mutation set, effective concentration (EC) 10 with growth inhibition greater than or equal to 80% PMID:18437200
- VMA4 (H(+)-transporting V1 sector ATPase subunit E): null, homozygous diploid, systematic mutation set, effective concentration (EC) 10 with growth inhibition greater than or equal to 80% PMID:18437200
- END3 (End3p): null, classical genetics PMID:19628586
- CYS4 (cystathionine beta-synthase CYS4): null, homozygous diploid, systematic mutation set, effective concentration (EC) 10 with growth inhibition greater than or equal to 80% PMID:18437200
- VMA9 (H(+)-transporting V0 sector ATPase subunit e): null, homozygous diploid, systematic mutation set, effective concentration (EC) 10 with growth inhibition greater than or equal to 80% PMID:18437200
- NPR3 (Npr3p): null, homozygous diploid, systematic mutation set, effective concentration (EC) 10 with growth inhibition greater than or equal to 80% PMID:18437200
- IMP21 (Imp21p): null, homozygous diploid, systematic mutation set, effective concentration (EC) 10 with growth inhibition greater than or equal to 80% PMID:18437200
